Organism: Homo sapiens
Source: ChEA3 tissue library, ovary
Content: genes co-expressed with the factor in samples of this tissue

Co-expressed genes (300):
ARX, TMEM132E, LRRC4B, ALX4, PCDH8, C1QL4, NRXN2, FOXP4, FOXD4L1, CMTM5, MXRA5Y, KCNC1, RP11-496I2.7, VWFP1, RP11-697E2.12, GRK1, MAG, MAFIP, ZNF786, ROR2, GPRC5B, SLIT1, ADRA1D, VASN, PCDHA2,
RAX2, CENPVL3, RP13-395E19.2, GPR20, RBMXL3, CCDC78, TPBGL, RP11-49P4.7, FLRT1, CD248, SEMA3G, LRRTM1, RP11-736N17.11, C1QTNF4, PCDHA1, GARS1P1, RP11-335E8.1, RPL5P7, PAX2, CTNNA2, VAX2, ZNF648, ARMC5, AC009336.19, SPSB3,
HOXD11, CHRNA1, TRIL, PCDHB18P, ZNF703, ALK, PRRT4, ST8SIA2, SSPOP, GLI2, RHBDL1, TNRC18, AP000344.4, DNAAF5, KCND3, ZNF425, TECPR2, AL034550.1, RTN4R, KCP, ZNF282, KRABD3, CASKIN1, KCNG3, MAPK8IP3,
SIX6, ZBTB12, TSSK2, DIO3, AC112497.1, SLC18A3, NOTCH3, NAA60, KCNH2, RP11-460E7.8, NHLRC4, GDF5, AC005336.5, PPY2P, EBLN1, MED12, ZNF212, H3C6, PFN3, PYY, GLIS2, TSC2, DTX1, AC009517.2, PDK2,
CGB1, RP11-293B20.2, MATN4, DPYSL4, BRI3P1, SCN5A, SLC60A1, TELO2, VN1R25P, SLC7A8, HOXD13, USH1G, NR5A1, RP11-496I2.4, GOLGA2P8, GPR45, TCF7L1, SOX21, HS6ST1P1, OAF, PDIA4, TMEM121B, RP1-137F1.3, PCDHA7, FAM181A,
CHTF18, ZNF205, CCDC71, BTBD17, INTS1, AC007389.1, BCAN, CPXM1, ATP2B3, LHX1, GRM4, ESPNL, NTN3, RP11-670N15.2, RIPPLY1, PDZD4, DVL3, ADAMTS10, CYP26B1, AC092162.2, NELL1, KCNF1, IGLL1, KIRREL3, ZIC4,
WDR86, FOXO3B, ASB12, DNASE1L2, CACNG5, SLC22A12, FGFR1, RP11-795J1.2, CTB-180A7.8, LLGL1, SCARF2, WDR24, PRKAR1B, HOXD9, TTYH3, ZNF618, METTL24, RP11-69A21.2, OR7E31P, WDR6, CENPVL1, RP11-141O19.1, TCEA2, MLST8, SEPHS1P4,
RCOR2, RP11-1212A22.1, TGFB3, ZBTB45P1, RP11-644F5.12, PTPRS, FAM171A2, MAGEL2, XAB2, ONECUT2, AC012358.4, IRF2BPL, SV2C, NALF2, CPNE6, LGI3, ARHGEF17, CREBBP, TMEM108, SNHG33, E4F1, CHRNG, PHC1P1, KCNA5, SEPTIN5,
GS1-111G14.1, RP4-800G7.2, DUX4L33, RP11-325L12.3, CRHR2, ENHO, VWF, RP11-46I1.2, LRIG1, ZNF598, TMEM132A, RPL36P18, GPR148, RPTOR, MAMLD1, POLR2A, MCCD1P2, AC010975.2, RP11-613H2.1, ISYNA1, HOXD10, MEX3A, RP4-539M6.18, PLAC9, PKDCC,
TCF3, NACAD, GPR135, PLXNA2, B4GALNT4, CTB-14A14.1, TBL3, NTHL1, LRPAP1, RP11-231C14.6, CICP7, VPS37D, FGF17, RP11-85L21.5, OR4E1, EEF1B2P7, GPSM1, PTRH1, RP11-291O7.1, EPHB3, TRAPPC5, SLC13A4, OR2W2P, TTYH2, GPR162,
FZD2, NMRK2, AP000593.5, WNT9A, PKD1P1, GSTP1P1, CSPG4P11, AC004840.8, LRRC3C, DCHS1, SPATA25, CTBP2P8, ZDHHC20P3, H4C10P, CTD-2302A16.2, DOC2B, CRB2, FAM27E2, RAB11B, RNF157, LDB1, CDKN1C, DUSP9, PTCH1, AC079112.1,
ADGRB2, SIAH3, CACNA1G, KBTBD6, CLCN7, TBL2, INSRR, RP11-215D10.1, SV2B, CCNF, PTPN23, LA16C-306E5.2, SRRM3, PCDHB12, H3C12, GM2AP1, PRKACG, PNMA8B, PRRX2, FOXG1, UNKL, RP11-239C9.1, WDR25, OOEP, RP13-13A3.1

Transcription factor: FOXD4 (forkhead box D4)
